# nucleotide excision repair pathway

Organism: Homo sapiens
Source: Rat Genome Database Pathway Ontology annotations
Evidence codes: EXP inferred from experiment; IEA electronic annotation; TAS traceable author statement

The nucleotide excision repair pathway is an important mechanism for the detection of helix-distorting base alterations. Unlike the base excision repair pathway that only removes the damaged bases, the NER pathway removes an entire lesion-containing segment. The single-strand gap thus introduced is filled in by DNA polymerase using the undamaged strand as a template. The pathway can be subdivided into two sub-pathways: transcription-coupled and global genome repair. They only differ in the lesion recognition step while the core repair component is shared.

Genes annotated directly (42):
- CETN2 (centrin 2): TAS PMID:22572993; IEA from KEGG
- DDB1 (damage specific DNA binding protein 1): TAS PMID:22572993; IEA from KEGG
- DDB2 (damage specific DNA binding protein 2): TAS PMID:22572993; IEA from KEGG
- ERCC1 (ERCC excision repair 1, endonuclease non-catalytic subunit): TAS PMID:19154342; IEA from KEGG
- ERCC2 (ERCC excision repair 2, TFIIH core complex helicase subunit): EXP from SMPDB; TAS PMID:22572993; IEA from KEGG
- ERCC3 (ERCC excision repair 3, TFIIH core complex helicase subunit): TAS PMID:22572993; IEA from KEGG
- ERCC4 (ERCC excision repair 4, endonuclease catalytic subunit): EXP from SMPDB; TAS PMID:19154342; IEA from KEGG
- ERCC5 (ERCC excision repair 5, endonuclease): EXP from SMPDB; TAS PMID:19154342; IEA from KEGG
- ERCC6 (ERCC excision repair 6, chromatin remodeling factor): TAS PMID:18166977; TAS PMID:22824526; IEA from KEGG
- ERCC8 (ERCC excision repair 8, CSA ubiquitin ligase complex subunit): TAS PMID:18166977; TAS PMID:22824526; IEA from KEGG
- GTF2H1 (general transcription factor IIH subunit 1): TAS PMID:22572993; IEA from KEGG
- GTF2H2 (general transcription factor IIH subunit 2): TAS PMID:21763452; IEA from KEGG
- HMGN1 (high mobility group nucleosome binding domain 1): TAS PMID:22824526
- LIG1 (DNA ligase 1): EXP from SMPDB; TAS PMID:21601536; IEA from KEGG; 1 more
- LIG3 (DNA ligase 3): TAS PMID:21601536
- PCNA (proliferating cell nuclear antigen): EXP from SMPDB; TAS PMID:17512402; TAS PMID:23545418; 1 more
- POLD1 (DNA polymerase delta 1, catalytic subunit): TAS PMID:21601536; IEA from KEGG; IEA
- POLD2 (DNA polymerase delta 2, accessory subunit): TAS PMID:21601536; IEA from KEGG
- POLD3 (DNA polymerase delta 3, accessory subunit): TAS PMID:21601536; IEA from KEGG
- POLD4 (DNA polymerase delta 4, accessory subunit): TAS PMID:21601536; IEA from KEGG
- POLE (DNA polymerase epsilon, catalytic subunit): EXP from SMPDB; TAS PMID:12806123; TAS PMID:21601536; 1 more
- POLE2 (DNA polymerase epsilon 2, accessory subunit): TAS PMID:12806123; IEA from KEGG
- POLE3 (DNA polymerase epsilon 3, accessory subunit): TAS PMID:12806123; IEA from KEGG
- POLE4 (DNA polymerase epsilon 4, accessory subunit): TAS PMID:12806123; IEA from KEGG
- POLK (DNA polymerase kappa): TAS PMID:21601536
- POLR1A (RNA polymerase I subunit A): EXP from SMPDB
- RAD23A (RAD23 nucleotide excision repair protein A): EXP from SMPDB; IEA from KEGG
- RAD23B (RAD23 nucleotide excision repair protein B): TAS PMID:22572993; IEA from KEGG
- RFC1 (replication factor C subunit 1): EXP from SMPDB; TAS PMID:23545418; IEA from KEGG
- RFC2 (replication factor C subunit 2): TAS PMID:23545418; IEA from KEGG
- RFC3 (replication factor C subunit 3): TAS PMID:23545418; IEA from KEGG
- RFC4 (replication factor C subunit 4): TAS PMID:23545418; IEA from KEGG
- RFC5 (replication factor C subunit 5): TAS PMID:23545418; IEA from KEGG
- RPA1 (replication protein A1): TAS PMID:19154342; IEA from KEGG
- RPA2 (replication protein A2): TAS PMID:19154342; IEA from KEGG
- RPA3 (replication protein A3): TAS PMID:19154342; IEA from KEGG
- RPA4 (replication protein A4): TAS PMID:19154342; IEA from KEGG
- TENT4A (terminal nucleotidyltransferase 4A): EXP from SMPDB
- XAB2 (XPA binding protein 2): TAS PMID:22824526
- XPA (XPA, DNA damage recognition and repair factor): EXP from SMPDB; TAS PMID:19154342; IEA from KEGG
- XPC (XPC complex subunit, DNA damage recognition and repair factor): TAS PMID:21763452; TAS PMID:22572993; IEA from KEGG
- XRCC1 (X-ray repair cross complementing 1): TAS PMID:21601536

Genes annotated directly: IEA from KEGG (11):
MNAT1, CUL4A, GTF2H2C_2, GTF2H2C, GTF2H5, CUL4B, GTF2H4, CCNH, CDK7, RBX1, GTF2H3

Identifier: PW:0000130
Parent terms: is a single-strand DNA repair pathway
Child terms with annotated genes: altered nucleotide excision repair pathway (9)
